Gene list: pimr166
Species: Danio rerio
Database: FishEnrichr library GO Biological Process 2018
Set type: genes annotated to a Gene Ontology biological process

Genes (53):
- atoh7 (atonal bHLH transcription factor 7)
- bop1 (BOP1 ribosomal biogenesis factor)
- ccnb1 (cyclin B1)
- ccnb2 (cyclin B2)
- ccnb3 (cyclin B3)
- ccne1 (cyclin E1)
- ccne2 (cyclin E2)
- ccng1 (cyclin G1)
- ccng2 (cyclin G2)
- cenpw (centromere protein W)
- cks1b (CDC28 protein kinase regulatory subunit 1B)
- etv5b (ETS variant transcription factor 5b)
- id2a (inhibitor of DNA binding 2a)
- id2b (inhibitor of DNA binding 2b)
- kif11 (kinesin family member 11)
- map4k3a (mitogen-activated protein kinase kinase kinase kinase 3a)
- map4k3b (mitogen-activated protein kinase kinase kinase kinase 3b)
- men1 (multiple endocrine neoplasia I)
- mettl3 (methyltransferase like 3)
- nek12 (NIMA-related kinase 12)
- nek4 (NIMA-related kinase 4)
- pak1 (p21 protein (Cdc42/Rac)-activated kinase 1)
- pak2a (p21 protein (Cdc42/Rac)-activated kinase 2a)
- pak2b (p21 protein (Cdc42/Rac)-activated kinase 2b)
- pak4 (p21 protein (Cdc42/Rac)-activated kinase 4)
- pim2 (Pim-2 proto-oncogene, serine/threonine kinase)
- pim3 (Pim-3 proto-oncogene, serine/threonine kinase)
- pimr164 (Pim proto-oncogene, serine/threonine kinase, related 164)
- pimr165 (Pim proto-oncogene, serine/threonine kinase, related 165)
- pimr168 (Pim proto-oncogene, serine/threonine kinase, related 168)
- pimr169 (Pim proto-oncogene, serine/threonine kinase, related 169)
- pimr175 (Pim proto-oncogene, serine/threonine kinase, related 175)
- pimr177 (Pim proto-oncogene, serine/threonine kinase, related 177)
- pimr179 (Pim proto-oncogene, serine/threonine kinase, related 179)
- pimr186 (Pim proto-oncogene, serine/threonine kinase, related 186)
- pimr187 (Pim proto-oncogene, serine/threonine kinase, related 187)
- pimr188 (Pim proto-oncogene, serine/threonine kinase, related 188)
- pimr191 (Pim proto-oncogene, serine/threonine kinase, related 191)
- pimr196 (Pim proto-oncogene, serine/threonine kinase, related 196)
- pimr197 (Pim proto-oncogene, serine/threonine kinase, related 197)
- rpl13 (ribosomal protein L13)
- si:ch211-132b12
- si:ch211-160d20
- si:dkey-40m6
- si:dkey-58i8
- si:dkey-80c24
- sirt2 (sirtuin 2 (silent mating type information regulation 2, homolog) 2 (S. cerevisiae))
- stk24a (serine/threonine kinase 24a (STE20 homolog, yeast))
- stk24b (serine/threonine kinase 24b (STE20 homolog, yeast))
- stk25a (serine/threonine kinase 25a)
- stk25b (serine/threonine kinase 25b)
- stradb (STE20 related adaptor beta)
- zgc:162255 (zgc:162255)
